BL7700 (ARHGAP29)
Homo sapiens, Harmonizome dataset NURSA Protein Complexes

Set type: protein complex
Association: protein-protein complex associations by identification of protein in complex recovered using IP-MS
Measurement: protein complex by immuno-precipitation followed by mass spectrometry

Genes (123):
AARS1 ACLY ACTB ACTC1 ACTG1 ACTG2 ADGRB3 ANXA5 API5 ARHGAP29 B3GLCT CCT6A CDC5L CDK13 CEP126 CEP290 CFL1 CIT CTTN DBT DDX17 DDX21 DDX39A DDX5 DLAT
DLST DNAJB14 DOCK7 DSG1 DSP DYNC1H1 EEF1A1 EEF1A2 EEF1G EEF2 ENO1 EPM2A EXOSC10 GAPDH H2AC8 HCFC1 HDAC1 HNRNPK HNRNPM HNRNPU HSP90AA1 HSP90AB1 HSP90B1 HSPA1B HSPA2
HSPA5 HSPA6 HSPA8 HSPB1 HYI IGFBP3 IQGAP1 IVNS1ABP JAK3 KIF14 KIF2A LDHA LILRB2 LMNA LRCH1 LSM1 MACF1 MAD1L1 MATR3 MVP NDRG1 NEB NPM1 NUCB1 NUMA1
PARP1 PATL1 PCBP2 PDHX PFN1 PKM PRDX1 PRDX2 PTBP2 QPCTL RANGAP1 RBM25 RPL10A RPLP1 RPS14 RPS8 RUVBL1 RUVBL2 SF3B1 SFPQ SMC2 SMC4 TARDBP TCOF1 TCP1
TKT TOP2A TOP2B TPI1 TRIM39 TUBA3E TUBB TUBB2A TUBB4B TUBB6 UBA1 UBA52 UBE2J2 UBQLN1 UBR5 VARS1 VIM WRNIP1 XPO4 XRCC6 YBX1 YWHAE YWHAZ
